Organism: Homo sapiens
Source: miEAA, miRPathDB WikiPathways mature

microRNAs (5):
- hsa-miR-34a-5p
- hsa-miR-215-5p
- hsa-miR-219a-1-3p
- hsa-miR-1279
- hsa-miR-4454

microRNA set: Homologous recombination
